Organism: Homo sapiens
Source: Harmonizome dataset GWASdb SNP-Phenotype Associations
Set type: phenotype
Association: gene-phenotype associations by manual GWAS curation
Measurement: genetic association by data aggregation from genome-wide association and other genetic association studies

Genes (399):
HLA-DRA, IL23R, STAT4, TSBP1, LPP, ATG16L1, NOTCH4, TNXB, BLTP1, OTUD3, ATXN2, ITGAM, HLA-DPA1, ERBB3, BAG6, TAP2, MCCD1, CARINH, HLA-F-AS1, EHMT2, CLEC16A, HLA-DMB, C2, NAA25, CD58,
NKX2-3, ETS1, CTSH, HLA-DQA2, HLA-DQB2, IL13, HLA-DRB4, EVI5, TAGAP, ZGPAT, CFB, TNFRSF1A, TRAF1, TNFSF14, AHI1, TNPO3, LACC1, BTNL2, PUS10, TNIP1, HLA-DQA1, TNFAIP3, GSDMB, CEP43, MST1,
MMEL1, BACH2, GLIS3, ANKRD55, CD86, SIRPG, IL2RA, HLA-DMA, CCR6, CD69, IFIH1, PRKD2, CYP24A1, METTL1, CDSN, PSORS1C1, POU5F1, CTLA4, STAT3, SP140, CBLB, PTPN2, TNFSF15, TCF19, SLC30A7,
KIF1B, HLA-DPB1, BANK1, RNF5, BRD2, NCOA5, SPRED2, PPT2, CDKAL1, ZMIZ1, STAT2, LOC100506459, ITLN1, JAZF1, HORMAD2, ATXN2L, INAVA, AGAP2, SBNO2, CLDN14, DHX16, ICOSLG, AGER, MALT1, CD247,
TIMMDC1, IGF2, CD6, PHRF1, ZNF767P, DKKL1, MAPK1, SKAP2, ICOS, RNASEL, PXK, PLEK, PVT1, ARHGAP31, CD40, SPATA2, CLECL1, MERTK, CD226, MPV17L2, C6orf15, ADAD1, BATF, CIMAP1B, SLC15A2,
IL7R, UBASH3A, CTNNA3, ZFP90, MLANA, LOC100506047, SLC44A4, IL17REL, MACIR, CARMIL1, FAM107A, HLA-F, RPS6KB1, KCNMA1, MANBA, ZBTB46, SOX5, PRRC2A, HSPA1L, WHR1, EPS15L1, MGAT5, SKIC2, HCG22, HACE1,
PRKRA, SPEF2, LOC100294145, NELFE, SAE1, AK5, SUMF1, MSH5, SNHG28, MYNN, TMEM39A, MPHOSPH9, CLSTN2, SYK, ARHGEF10, GPC5, GRB10, PVR, VAV2, ZNF433, KIF21B, TRIM31, KANK1, MUCL3, PDZRN4,
ASAP1, LEKR1, NDFIP1, LINC01551, CSMD1, DNAJB11, RAPGEF5, RELN, RPL5, FCRL3, RREB1, NRXN1, MOG, EGFL6, CHST12, TRIM2, ALPK2, C1GALT1, PLCL2, NLRP11, SLC24A3, TIAM1, TOGARAM2, PCSK5, TLL1,
YWHAG, AXDND1, MET, OPCML, TG, KPNB1, IL12A, LOC100506023, NCKAP5, GPR75-ASB3, SAMD12, VTI1A, POPDC3, POU2F3, FHIT, DDX39B, IMMP2L, HSDL1, ETV6, CDH18, PCDH7, DYSF, DIPK1A, ELMO1, ERBB4,
PHACTR2, HS6ST3, TRIM10, HDAC9, SDCBP2, NXN, TBC1D4, RNF213, PARD3B, TNKS, SMAD3, EFNA5, APBB1IP, MCTP2, CNDP2, GRM7, DGKQ, DPPA2, PKIA, HEMK1, RBMS3, CCHCR1, MAML3, CYFIP1, GATC,
NKAIN2, ALDH1A2, EVA1A, HSD17B2, CD300A, ZNF423, NSD1, CASK, COL27A1, SLIT3, NPHS2, DENND1A, ERG, TGFBR3, LRRC4C, PSORS1C2, ANKRD26P3, GRIK1, NRG1, GALNT17, CTNND2, STX8, E2F5, MAGEB10, TNP2,
RBFOX1, TRAPPC9, ST6GALNAC3, LOC388210, CACNA2D1, CPVL, MUC22, PTCHD1-AS, CPE, KSR2, ARHGEF12, CADM2, MUC21, SYN3, ZBTB20, CRACD, CPNE4, AACS, RIN2, BABAM2, ARHGEF3, TRIM26, ASB3, APOM, DNAAF4,
A2ML1, PLXNA2, CNTN6, ROBO2, OSBP2, IL6, NCF4, EPHA6, SFSWAP, LOC158435, RPS6KA1, ARHGAP17, PPP3CA, ZFP69, IL7, RAB3B, HNRNPLL, RRP1B, ALK, ARMC9, GFI1, KDM4C, AGBL1, TSPAN16, IRAK2,
APOL1, GRIK4, GIMAP1-GIMAP5, DSCAML1, NOL10, TENM4, CENPM, AGPAT1, CHODL, RSPO2, NPAS3, C1QB, SUSD3, DOCK2, SORBS2, CADPS2, FBXO32, USP8, HPGDS, DNM3, LRRK1, UNC5B, PTGER3, CTNNA2, ICAM3,
PDZD2, CDH11, TTYH2, IL12RB2, COL25A1, HAPLN1, RGS14, MTMR3, PAK5, TAFA1, TNFSF13, MXD1, HDGFL3, DIAPH1, CYB5B, LOC440600, KLRB1, MPDU1, DSCAM, STK39, DGKH, ACOXL, MINDY4, SLC5A5, JAK3,
PKN1, CABLES1, NEDD4L, IGHMBP2, GRIA4, SLC34A1, TAF8, BCAS3, CABP5, MYOM1, MROH2A, SLC26A7, LRP2, ADAMTS12, PIAS4, TAFA2, OPTC, NOS1AP, ADAMTS14, SLC4A1AP, MAP3K5, PFN3, BBS9, PIGR

Set: abnormal renal morphology
Any structural anomaly of the kidney. (Human Phenotype Ontology, HP_0012210)
Link: http://jjwanglab.org/gwasdb/gwasdb2/gwasdb2/go_trait/HP:0012210
